# calcium-independent cell-cell adhesion

Organism: Danio rerio
Source: Gene Ontology annotations
Aspect: biological process
Evidence codes: ISS sequence or structural similarity

The attachment of one cell to another cell via adhesion molecules that do not require the presence of calcium for the interaction.

Genes annotated directly (2):
- cldng (claudin g): involved in, ISS
- cldnd (claudin d): involved in, ISS

Identifier: GO:0016338
Parent terms: is a cell-cell adhesion
